Organism: Homo sapiens
Source: Human Phenotype Ontology gene annotations

Genes with this phenotype in their diseases (8):
- TFG (trafficking from ER to golgi regulator): Hereditary motor and sensory neuropathy, Okinawa type (ORPHA:90117, frequent)
- SMN1 (survival of motor neuron 1, telomeric): spinal muscular atrophy, type III (OMIM:253400)
- VCP (valosin containing protein): Spastic paraplegia-Paget disease of bone syndrome (ORPHA:329475, frequent)
- HSPB1 (heat shock protein family B (small) member 1): Autosomal dominant Charcot-Marie-Tooth disease type 2F (ORPHA:99940, very frequent)
- HINT1 (histidine triad nucleotide binding protein 1): Autosomal recessive axonal neuropathy with neuromyotonia (ORPHA:324442, frequent)
- ATXN10 (ataxin 10): spinocerebellar ataxia type 10 (OMIM:603516, 1/2)
- TTC19 (tetratricopeptide repeat domain 19): mitochondrial complex III deficiency nuclear type 2 (OMIM:615157, 1/4)
- SMN2 (survival of motor neuron 2, centromeric): spinal muscular atrophy, type III (OMIM:253400)

Phenotype: Limb fasciculations
Fasciculations affecting the musculature of the arms and legs.
Identifier: HP:0007289
Synonyms: Limb fasciculation
Parent terms: is a Fasciculations; is a Muscle fibrillation; is a Abnormality of limbs
